Disease: hepatosplenic T-cell lymphoma
Species: Homo sapiens
Database: Rat Genome Database disease ontology annotations
Description: A mature T-cell and NK-cell lymphoma that is characterized by the presence of medium-size neoplastic lymphocytes infiltrating the hepatic sinusoids and that originates from cytotoxic T-cells, usually of gamma/delta T-cell type.
Identifier: DOID:0081049
Parent terms: is a mature T-cell and NK-cell lymphoma
Evidence codes: IAGP association of genotype and phenotype

Genes annotated directly (1):
- TERT (telomerase reverse transcriptase): IAGP from ClinVar PMID:23348503
